phospholipase activator activity (GO:0016004)
Mus musculus, miEAA, GO Annotations indirect mature

microRNAs (25):
mmu-miR-301b-3p, mmu-miR-297c-5p, mmu-miR-669n, mmu-miR-297b-5p, mmu-miR-9-5p, mmu-miR-297a-5p, mmu-miR-129-5p, mmu-miR-697, mmu-miR-181a-5p, mmu-miR-26a-5p, mmu-miR-3093-5p, mmu-miR-5110, mmu-miR-669c-5p, mmu-miR-377-3p, mmu-miR-136-5p, mmu-miR-151-5p, mmu-miR-223-3p, mmu-miR-190a-5p, mmu-miR-124-3p, mmu-miR-15a-5p, mmu-miR-1936, mmu-miR-694, mmu-miR-362-5p, mmu-miR-3074-2-3p, mmu-miR-24-3p
